SLC16A1 (Homo sapiens): relations recorded in MSigDB transcription factor motif sets

SLC16A1 has its expression controlled by LEF1; MYC; SP1.